GO term: citric acid secretion
Species: Rattus norvegicus
Database: Gene Ontology annotations
Description: The controlled release of citric acid, 2-hydroxy-1,2,3-propanetricarboxylic acid, by a cell or a tissue.
Identifier: GO:0046720
Synonyms: citrate secretion
Parent terms: is a citrate transport; is a acid secretion
Aspect: biological process
Evidence codes: ISO sequence orthology

Genes annotated directly (1):
- Umod (uromodulin): acts upstream of or within, ISO
